Organism: Rattus norvegicus
Source: Gene Ontology annotations
Aspect: biological process
Evidence codes: IEA electronic annotation; ISO sequence orthology; ISS sequence or structural similarity

Genes annotated directly (4):
- Itga3 (integrin subunit alpha 3): involved in, ISO
- Nup133 (nucleoporin 133): involved in, IEA; ISO
- Nup160 (nucleoporin 160): involved in, ISO
- Six2 (SIX homeobox 2): involved in, ISO

Genes annotated directly: acts upstream of or within, ISO (4):
- Dchs1 (dachsous cadherin-related 1)
- Fat4 (FAT atypical cadherin 4)
- Dchs2 (dachsous cadherin-related 2)
- Wnt4 (Wnt family member 4)

Genes annotated directly: involved in, ISS; ISO (4):
- Nup107 (nucleoporin 107)
- Dll1 (delta like canonical Notch ligand 1)
- Nup85 (nucleoporin 85)
- Jag1 (jagged canonical Notch ligand 1)

Further genes annotated to more specific terms (152):
Fmn1, Hoxd11, Gdnf, Mpv17, Ptch1, Notch3, Ednra, Actn4, Ctnnd1, Lhx1, Pax2, Basp1, Dspp, Hs3st3a1, Hey1, Ctns, Gata3, Pou3f3, Abcc2, Acat1, Fgf2, Egr1, Smo, Ptpro, Comt,
Tacstd2, Cd34, Osr1, Calb1, Wt1, Hoxa11, Enpep, Pdgfra, Angpt1, Lgr4, Cited1, Sulf2, Edn1, Cd24, Prom1, Ctnnbip1, Lamb2, Gpc3, Col4a4, Slc4a4, Ilk, Dlg1, Slc22a1, Ahr, Ctnnb1,
Timeless, Irx3, Pkd1, Wwtr1, Adamts16, Lama5, Tcf21, Mir216b, Nid1, Myc, Pspn, Myo1e, Mtss1, Notch1, Mef2c, Ext1, Klhl3, Bmp7, Npnt, Wnt9b, Slc22a6, Bmp2, Wnt11, Tsc2, Asxl1,
Cd2ap, Col4a3, Slc15a1, Acta2, Heyl, Irx2, Pax8, Foxc1, Slc15a2, Anpep, Pbx1, Umod, Hes1, Pecam1, Eya1, Greb1l, Mir216a, Aqp11, Wnk4, Sec61a1, Vangl2, Kif26b, Foxd1, Sec61a2, Hes5,
Commd5, Bmp4, Hs3st3b1, Plce1, Agt, Erbb4, Hnf1b, Ampd2, Notch2, Wnt7b, Cd44, Nphs2, Smad4, Angpt2, Gli3, Foxj1, Tfap2b, Irx1, Pdgfb, Gpr4, Lzts2, Kirrel3, Tfap2a, Cfh, Hs2st1,
Sox8, Slc2a5, Klf15, Pdgfrb, Bcl2, Shh, Sulf1, Foxc2, Sall1, Cfi, Six1, Pgf, Sox9, Nog, Mir217, Fgf8, Wnt6, C5, Aqp1, Fgf1, Magi2, Grem1, Wnt1, Tmem59l, Podxl,
Gzf1, Lrp2

GO term: nephron development
The process whose specific outcome is the progression of the nephron over time, from its formation to the mature structure. A nephron is the functional unit of the kidney.
Identifier: GO:0072006
Parent terms: is a animal gross anatomical part developmental process; part of kidney development
Child terms with annotated genes: glomerulus development (65); pronephric nephron development (3); nephron epithelium development (128); nephron morphogenesis (83); proximal/distal pattern formation involved in nephron development (5); nephrogenic mesenchyme development (3); metanephric nephron development (32)
